Organism: Homo sapiens
Source: ChEA3 tissue library, all tissues
Content: genes co-expressed with the factor in samples of this tissue

Co-expressed genes (300):
RP11-354K4.1, VDAC1P8, CFAP251, COG8, AC004386.4, ARHGEF10, TTL, RP5-928E24.4, RP11-329N22.2, FEM1A, GCM1, AC008686.1, ARK2C, ZNF493, SALL4, IBA57, RP11-154D6.2, NOVA2, DNAJB5P1, NTNG1, NUBPL, SRGAP1, ATF6, FKBP9P1, FZD5,
SLC60A2P1, CSF2RA, MAS1, CPEB1, CTD-2062F14.2, RP11-24B13.2, RAB12, RP11-484L7.1, ZNF578, RP11-38O23.4, NOG, OSBPL6, RNF122, BTN3A2, ZNF688, CICP27, FLCN, SCRG1, PPARG, RP11-628J14.1, HTATSF1P1, SULT1A1, LYPD4, FANCD2, SYT12,
RP11-358L22.2, EMX2, MSI1, SLITRK2, NABP1, KLLN, DPPA4, ZNF414, SLC4A1, MYO10, PDZD7, FIS1, HES7, TXN2, GPR35, IL1RAPL1, CRB1, PLEKHA3, HMGN1P14, BPNT1, RPS3AP46, MEMO1, RPSAP48, NOP56, SHOX,
RP11-93O17.2, SLC25A48, MARVELD2, LIPH, SLITRK5, HS3ST1, AC091493.1, KCNJ2, GBP1P1, RPS6KA6, GANC, MFN1, RHD, CNR2, SIX3, C12orf57, LPIN3, RGS16, RNF150, LRRC37A, EEF1A1P31, AC067940.1, MARCKSL1P2, CNNM2, PPP1R26P4,
FGF8, TNFSF13B, TTC17, GPLD1, HNRNPA1P40, ZNF557, FAM124A, RP11-179A10.2, GFOD1, ZNF333, FCGR2A, DPP6, CTD-2521M24.4, ATAD3C, CDKL1, PCDHB1, GSTO2, CHST5, ALG14, KCNJ3, PGBD4, PIGM, FOXD2, MTHFD2P1, MIX23,
SPATA17, LRRC74B, RRN3P3, DNMT3A, PTGIR, MYADML, BMPR1B, VRK3, BACH2, CDC5L, RP11-324H7.1, RPS6P21, LRP12, NEUROD2, LRRC69, VSIG10, MORC2, EXOSC6, MAGED4, PPIL6, NDUFV3, PCNX2, BTBD7P1, RP1-34L19.1, MTRNR2L3,
LSM5, AC006509.7, RP11-503N18.5, CEP43, PAQR5, PIAS2, DNAL1, MS4A2, SLC38A6, ZNG1C, MYO15A, YIPF4, FAM184B, RP11-113I24.1, IRF2BPL, SLITRK4, CADM1, HNRNPA1P54, MLLT3, RNF152, CDIN1, SPATA4, MIXL1, PDGFA, LIN52,
CNOT2, MOGAT3, RP13-93L13.2, MGA, GJD2, RP11-111M22.2, H4C15, ZNF891, DNASE1, NEK8, SCLY, GPALPP1, SLC25A45, SCUBE1, TMEM107, DR1, C10orf67, APOOL, OR4N2, NDUFS7, LPAR3, BROX, MYO3B, RP11-701H24.9, FPGT-TNNI3K,
RHOXF2B, ZNF66, ZNF397, GMFB, COA8, RSKR, SENP5, SFI1, ARID3A, WBP1, APOBEC3D, USP27X, CCAR1, RBMX, ARHGEF26, ME2P1, GNL3, DAW1, KRTAP5-4, CEP41, NEUROD1, AC000367.1, SCYL3, RPL32P3, PTCHD1,
RP11-334E6.2, UBAP2, RP11-290O12.1, ZSCAN5A, ST8SIA1, RP5-994D16.11, AARSD1, SAG, ING1, TMEM68, ZNF26, USF1, PLD5, PARD6B, GPR83, RAD52, GDPGP1, DHX33, RP11-536C10.12, RAD54L2, ZBTB8A, KAT7, SAMD12, VPS53, SUZ12P1,
TRIML2, ACVR2A, ZNF121, CRIPT, SRGAP2B, AC002429.5, STPG1, NOCT, GPR85, DBP, GDF11, USP8, DCAKD, SNHG33, NAALADL2, ZNF347, NEDD9, MTCO1P22, YY1, PAFAH1B2, FSD2, NMD3, TAF1D, KCNJ15, PPARA,
CTC1, RPLP0P2, SNHG32, DCUN1D3, B3GAT2, NEDD4L, CMB9-22P13.1, CACNA1A, RABGGTB, EFR3B, CHST6, HEPACAM, PRRG3, TRIM72, HIVEP3, RPGRIP1, ATRX, FBXL17, PAX5, PPM1K, SCAND2P, NIFKP4, TRIM38, CTD-2299E8.1, SENP2

Transcription factor: PLAG1 (PLAG1 zinc finger)
